Bosutinib Inhibition of BCR-ABL
Rattus norvegicus, PathWhiz, Enrichment Map gene sets

Identifier: PW032596
Note: members projected from human orthologs

Genes (17):
Bcl2l1, Tp53, Pik3r1, Bad, Gab2, Cdkn1b, Stat5a, Skp2, Mtor, Myc, Crk, Jak2, Sos1, Mdm2, Grb2, Cbl, Crkl
